# thyroiditis

Organism: Homo sapiens
Source: Alliance of Genome Resources disease annotations
Evidence codes: IAGP association of genotype and phenotype; IEA electronic annotation

Inflammatory diseases of the THYROID GLAND. Thyroiditis can be classified into acute (THYROIDITIS, SUPPURATIVE), subacute (granulomatous and lymphocytic), chronic fibrous (Riedel's), chronic lymphocytic (HASHIMOTO DISEASE), transient (POSTPARTUM THYROIDITIS), and other AUTOIMMUNE THYROIDITIS subtypes.

Associated genes (2):
- BAX (BCL2 associated X, apoptosis regulator): marker via orthology, IEA based on Bax (Rno)
- IFNG (interferon gamma): implicated, IAGP PMID:16970687

Further genes annotated to more specific terms (27):
- BANK1 (B cell scaffold protein with ankyrin repeats 1)
- CAT (catalase)
- CD40 (CD40 molecule)
- CD40LG (CD40 ligand)
- CTLA4 (cytotoxic T-lymphocyte associated protein 4)
- FAS (Fas cell surface death receptor)
- GATA3 (GATA binding protein 3)
- GJA1 (gap junction protein alpha 1)
- GJB1 (gap junction protein beta 1)
- GJB2 (gap junction protein beta 2)
- HLA-DQA1 (major histocompatibility complex, class II, DQ alpha 1)
- HLA-DQB1 (major histocompatibility complex, class II, DQ beta 1)
- HLA-DRA (major histocompatibility complex, class II, DR alpha)
- HLA-DRB1 (major histocompatibility complex, class II, DR beta 1)
- HSPD1 (heat shock protein family D (Hsp60) member 1)
- ICAM1 (intercellular adhesion molecule 1)
- IL4 (interleukin 4)
- IL6 (interleukin 6)
- LRP2 (LDL receptor related protein 2)
- MBL2 (mannose binding lectin 2)
- PSMB9 (proteasome 20S subunit beta 9)
- PTPN22 (protein tyrosine phosphatase non-receptor type 22)
- TBX21 (T-box transcription factor 21)
- TG (thyroglobulin)
- TLR3 (toll like receptor 3)
- TSHR (thyroid stimulating hormone receptor)
- ZFAT (zinc finger and AT-hook domain containing)

Identifier: DOID:7166
Parent terms: is a thyroid gland disease; is a Inflammation
Child terms with annotated genes: autoimmune thyroiditis (28)
